Organism: Homo sapiens
Source: Harmonizome dataset TargetScan Predicted Conserved microRNA Targets
Set type: microRNA
Association: target gene-microRNA associations predicted using conserved miRNA seed sequences
Measurement: association by computational motif search

Genes (46):
PPFIA3, SLC39A7, FXYD7, PAX2, GRIN1, KRTAP4-4, BBC3, SYNGAP1, ALX4, AGAP2, AK1, CDK5R2, POLR2F, PIK3R2, TLX3, ZNF827, HOXC10, ISOC2, SCRT1, NBEAL2, ZNF385A, NCOR2, CYP4F22, CADM3, LINC01465,
CCDC97, NFIX, MICOS10, THTPA, NXPE3, SOX3, NRGN, SBF1, KLLN, TGFB1, CARM1, IER5L, MARVELD1, SOX12, SDF4, AAK1, ZIC1, C10orf55, NEUROD2, ZBTB7B, TRAF3

Gene list: hsa-miR-3180
Link: http://www.targetscan.org/cgi-bin/targetscan/vert_70/targetscan.cgi?mirg=hsa-miR-3180
